Relations of Homo sapiens NR2C2AP in MSigDB transcription factor motif sets, through Pathway Commons

NR2C2AP has its expression controlled by NRF1; PBX1.